Slc58 family of magt-like magnesium transporters (SLC58)
Drosophila melanogaster, FlyBase gene groups

Identifier: FBgg0001662
Parent terms: subgroup of Transmembrane carrier proteins (SLC)

Members (1):
- Ostgamma (Oligosaccharide transferase gamma subunit)
